Organism: Homo sapiens
Source: GTRD 20.06 (part 2 of 3)
Method: at least one ChIP-seq meta-cluster of the factor in the promoter, -1000 to +100 bp from the transcription start site

Bound genes, continued:
ENSG00000253172, ENSG00000253242, ENSG00000253261, ENSG00000253320, ENSG00000253439, ENSG00000253454, ENSG00000253552, ENSG00000253603, ENSG00000253669, ENSG00000253683, ENSG00000253720, ENSG00000254027, ENSG00000254054, ENSG00000254106, ENSG00000254111, ENSG00000254170, ENSG00000254275, ENSG00000254308, ENSG00000254363, ENSG00000254482, ENSG00000254554, ENSG00000254607, ENSG00000254635, ENSG00000254854, ENSG00000254893,
ENSG00000254929, ENSG00000255093, ENSG00000255144, ENSG00000255220, ENSG00000255236, ENSG00000255432, ENSG00000255439, ENSG00000255517, ENSG00000255568, ENSG00000255679, ENSG00000255700, ENSG00000255710, ENSG00000255730, ENSG00000256028, ENSG00000256030, ENSG00000256081, ENSG00000256164, ENSG00000256221, ENSG00000256237, ENSG00000256343, ENSG00000256514, ENSG00000256591, ENSG00000256594, ENSG00000256825, ENSG00000256948,
ENSG00000256950, ENSG00000257146, ENSG00000257252, ENSG00000257336, ENSG00000257384, ENSG00000257408, ENSG00000257433, ENSG00000257520, ENSG00000257666, ENSG00000257718, ENSG00000257720, ENSG00000257808, ENSG00000257985, ENSG00000258080, ENSG00000258086, ENSG00000258101, ENSG00000258186, ENSG00000258256, ENSG00000258311, ENSG00000258325, ENSG00000258402, ENSG00000258404, ENSG00000258457, ENSG00000258504, ENSG00000258531,
ENSG00000258539, ENSG00000258622, ENSG00000258655, ENSG00000258769, ENSG00000259003, ENSG00000259020, ENSG00000259132, ENSG00000259196, ENSG00000259288, ENSG00000259347, ENSG00000259349, ENSG00000259424, ENSG00000259522, ENSG00000259579, ENSG00000259595, ENSG00000259699, ENSG00000259709, ENSG00000259843, ENSG00000259867, ENSG00000259929, ENSG00000259943, ENSG00000260156, ENSG00000260173, ENSG00000260281, ENSG00000260338,
ENSG00000260342, ENSG00000260352, ENSG00000260469, ENSG00000260479, ENSG00000260498, ENSG00000260537, ENSG00000260545, ENSG00000260602, ENSG00000260657, ENSG00000260664, ENSG00000260714, ENSG00000260742, ENSG00000260778, ENSG00000260782, ENSG00000260927, ENSG00000261071, ENSG00000261242, ENSG00000261485, ENSG00000261575, ENSG00000261614, ENSG00000261725, ENSG00000261804, ENSG00000261821, ENSG00000261884, ENSG00000261886,
ENSG00000262001, ENSG00000262099, ENSG00000262352, ENSG00000262481, ENSG00000262495, ENSG00000262539, ENSG00000262633, ENSG00000262678, ENSG00000262879, ENSG00000263020, ENSG00000263096, ENSG00000263179, ENSG00000263212, ENSG00000263237, ENSG00000263293, ENSG00000263453, ENSG00000263788, ENSG00000264093, ENSG00000264150, ENSG00000264324, ENSG00000264538, ENSG00000264630, ENSG00000265126, ENSG00000265257, ENSG00000265818,
ENSG00000266013, ENSG00000266120, ENSG00000266501, ENSG00000266955, ENSG00000266973, ENSG00000267036, ENSG00000267047, ENSG00000267140, ENSG00000267385, ENSG00000267396, ENSG00000267446, ENSG00000267477, ENSG00000267532, ENSG00000267598, ENSG00000267618, ENSG00000267624, ENSG00000267658, ENSG00000267676, ENSG00000267740, ENSG00000267750, ENSG00000267751, ENSG00000267952, ENSG00000268107, ENSG00000268186, ENSG00000268533,
ENSG00000268643, ENSG00000268858, ENSG00000269032, ENSG00000269038, ENSG00000269069, ENSG00000269139, ENSG00000269145, ENSG00000269419, ENSG00000269495, ENSG00000269549, ENSG00000269590, ENSG00000269680, ENSG00000269749, ENSG00000269859, ENSG00000269961, ENSG00000270084, ENSG00000270269, ENSG00000270409, ENSG00000270435, ENSG00000270441, ENSG00000270494, ENSG00000270562, ENSG00000270604, ENSG00000270611, ENSG00000270670,
ENSG00000270673, ENSG00000270761, ENSG00000270788, ENSG00000271018, ENSG00000271088, ENSG00000271284, ENSG00000271495, ENSG00000271714, ENSG00000271784, ENSG00000271853, ENSG00000271888, ENSG00000272086, ENSG00000272195, ENSG00000272205, ENSG00000272273, ENSG00000272524, ENSG00000272661, ENSG00000272679, ENSG00000272721, ENSG00000272762, ENSG00000272896, ENSG00000272916, ENSG00000272969, ENSG00000273062, ENSG00000273066,
ENSG00000273154, ENSG00000273189, ENSG00000273259, ENSG00000273269, ENSG00000273345, ENSG00000273407, ENSG00000273432, ENSG00000273537, ENSG00000273618, ENSG00000273654, ENSG00000273658, ENSG00000273724, ENSG00000273734, ENSG00000273767, ENSG00000273860, ENSG00000273904, ENSG00000274269, ENSG00000274396, ENSG00000274446, ENSG00000274730, ENSG00000274760, ENSG00000274836, ENSG00000274879, ENSG00000274934, ENSG00000275372,
ENSG00000275646, ENSG00000275674, ENSG00000275944, ENSG00000276019, ENSG00000276179, ENSG00000276229, ENSG00000276388, ENSG00000276680, ENSG00000276919, ENSG00000276991, ENSG00000277427, ENSG00000277444, ENSG00000277524, ENSG00000277544, ENSG00000277599, ENSG00000277602, ENSG00000277694, ENSG00000277782, ENSG00000277809, ENSG00000277830, ENSG00000278013, ENSG00000278050, ENSG00000278144, ENSG00000278217, ENSG00000278883,
ENSG00000278909, ENSG00000278918, ENSG00000278922, ENSG00000278928, ENSG00000278941, ENSG00000278954, ENSG00000278962, ENSG00000278998, ENSG00000279015, ENSG00000279034, ENSG00000279093, ENSG00000279114, ENSG00000279142, ENSG00000279152, ENSG00000279166, ENSG00000279253, ENSG00000279259, ENSG00000279271, ENSG00000279294, ENSG00000279306, ENSG00000279344, ENSG00000279372, ENSG00000279465, ENSG00000279490, ENSG00000279491,
ENSG00000279569, ENSG00000279576, ENSG00000279602, ENSG00000279641, ENSG00000279672, ENSG00000279681, ENSG00000279744, ENSG00000279756, ENSG00000279799, ENSG00000279806, ENSG00000279827, ENSG00000279859, ENSG00000279875, ENSG00000279940, ENSG00000280041, ENSG00000280104, ENSG00000280129, ENSG00000280132, ENSG00000280134, ENSG00000280138, ENSG00000280161, ENSG00000280177, ENSG00000280229, ENSG00000280233, ENSG00000280265,
ENSG00000280304, ENSG00000280394, ENSG00000280537, ENSG00000280607, ENSG00000280717, ENSG00000280778, ENSG00000280893, ENSG00000280987, ENSG00000281010, ENSG00000281126, ENSG00000281227, ENSG00000281311, ENSG00000281420, ENSG00000281501, ENSG00000282527, ENSG00000282864, ENSG00000282870, ENSG00000282996, ENSG00000283016, ENSG00000283179, ENSG00000283186, ENSG00000283208, ENSG00000283253, ENSG00000283580, ENTPD5,
ENTPD8, ENTREP3, EOLA1, EOLA1-DT, EP400P1, EPAS1, EPB41L1, EPB41L2, EPC2, EPCAM, EPCIP-AS1, EPG5, EPHA2, EPHA5-AS1, EPHB1, EPHX2, EPHX3, EPM2A-DT, EPN1, EPN3, EPS15, EPS8, EPS8L2, ERAL1, ERAP1,
ERBB2, ERBB3, ERBIN, ERCC5, ERF, ERGIC3, ERH, ERICH3, ERICH6, ERICH6-AS1, ERLEC1, ERRFI1, ESAM-AS1, ESPN, ESR1, ESRP2, ESRRB, ESYT1, ETAA1, ETF1, ETFA, ETNK1-DT, ETS1-AS1, ETS2, ETV4,
EVA1A, EVA1A-AS, EVA1B, EVC, EVI5, EVX2, EXD1, EXO5, EXOC2, EXOC3L4, EXOC5, EXOC6, EXOC7, EXOSC10, EXOSC3, EXOSC7, EXOSC8, EXOSC9, EXT2, EXTL1, EYA2, EYS, EZH2, F11R, F2,
FA2H, FAAP100, FAAP20, FABP5P3, FADS2, FAH, FALEC, FAM107B, FAM117B, FAM131A, FAM133B, FAM135A-AS1, FAM13A, FAM149B1, FAM153CP, FAM161A, FAM167A, FAM167A-AS1, FAM168B, FAM169A, FAM170B-AS1, FAM171A1, FAM174B, FAM194C, FAM20B,
FAM20C, FAM217B, FAM228A, FAM228B, FAM241A, FAM241B, FAM3B, FAM76A, FAM76B, FAM78A, FAM81B, FANK1, FAR2, FARP2, FARS2, FAS, FASN, FASTKD1, FASTKD2, FASTKD4, FASTKD5, FAT1, FBF1, FBH1, FBL,
FBLIM1, FBLN5, FBN1, FBN2, FBN3, FBRS, FBXL12, FBXL13, FBXL14, FBXL15, FBXL18, FBXL19, FBXL19-AS1, FBXL20, FBXO11, FBXO17, FBXO24, FBXO30, FBXO31, FBXO34, FBXO34-AS1, FBXO36, FBXO45, FBXO46, FBXO48,
FBXO7, FBXW2, FBXW4P1, FBXW5, FBXW7, FBXW8, FCER1G, FCGRT, FCN3, FCSK, FDX2, FDXR, FEM1B, FEN1, FENDRR, FER, FER1L4, FERMT1, FERMT2, FES, FEZ2, FEZF1-AS1, FGD6, FGF1, FGF17,
FGF2, FGF20, FGFBP3-AS1, FGFR1, FGFR4, FGGY, FHAD1, FHIP1A, FHL1P1, FHL2, FHL3, FHOD1, FIGN, FILIP1, FIRRM, FIZ1, FKBP14, FKBP15, FKBP1A, FKBP1B, FKBP4, FKBP5, FKBPL, FLAD1, FLJ13224,
FLJ33534, FLNC, FLOT1, FLOT2, FLT3LG, FLVCR1, FLVCR1-DT, FMC1, FMC1-LUC7L2, FMO4, FMO5, FN1, FNBP1L, FNDC3A, FNDC3B, FNDC4, FOSL2, FOXA1, FOXA2, FOXD3, FOXD3-AS1, FOXE3, FOXG1, FOXI3, FOXJ1,
FOXJ3, FOXK1, FOXK2, FOXN3, FOXO1, FOXO1B, FOXO3, FOXP1, FOXP4, FOXP4-AS1, FOXRED1, FPGS, FRA10AC1, FRAT1, FREM1, FRK, FRS2, FRS3, FRY, FRZB, FSCN1, FSCN2, FSD1L, FSIP1, FST,
FTCD, FTH1, FUS, FXYD1, FYN, FZD9, G2E3, G3BP2, G6PC2, G6PC3, GAB1, GABARAP, GABBR1, GABBR2, GABPB1, GABRA2, GAD1, GADD45A, GADD45GIP1, GAL3ST4, GALNT10, GALNT18, GALNT7, GALNT7-DT, GANAB,
GANC, GAPDH, GAREM1, GARS1, GART, GAS2, GAS5, GAS6, GATA6, GATA6-AS1, GATAD1, GATAD2B, GATB, GBA1, GBX1, GCA, GCDH, GCKR, GCN1, GCNT3, GDAP1, GDE1, GDF15, GDF5, GDI2,
GDPD5, GEMIN6, GEMIN7, GEMIN8, GET3, GET4, GFI1, GFI1B, GFM1, GFM2, GFOD1, GFRA2, GFUS, GGA1, GGA2, GGA3, GGN, GGNBP2, GGT7, GH2, GHRHR, GHRLOS, GIGYF2, GINS2, GINS3,
GIPC1, GJA1, GJA5, GLDC, GLG1, GLIPR1L2, GLIS2, GLIS3, GLMP, GLS, GLTP, GLUD1, GLUD1P3, GLUL, GLYATL1, GMFB, GMIP, GMPPA, GMPR2, GNA13, GNAI2, GNAO1, GNAO1-DT, GNAS, GNB1,
GNB1-DT, GNB2, GNL1, GNL3, GNS, GOLGA2, GOLGA3, GOLIM4, GOLPH3, GOLPH3L, GON4L, GORASP1, GORASP2, GOSR2, GPANK1, GPATCH2L, GPATCH8, GPBP1, GPBP1L1, GPC1, GPC2, GPD1, GPHN, GPI, GPLD1,
GPN1, GPR158, GPR160, GPR162, GPR17, GPR176, GPR19, GPR21, GPR52, GPR68, GPRC5C, GPS2, GPT2, GPX2, GPX4, GRAMD1A, GRAMD4, GRB7, GREB1, GRHL3, GRID2, GRIP1, GRK3, GRK3-AS1, GRK6,
GRM2, GRM4, GRN, GS1-24F4.2, GSC, GSDMD, GSE1, GSK3B, GSK3B-DT, GSN, GSTA4, GSTCD, GSTO1, GSTZ1, GTF2A1, GTF2A1-AS1, GTF2H1, GTF2H4, GTF2I, GTF3C1, GTF3C2, GTF3C3, GTPBP2, GTPBP3, GTPBP4,
GTPBP8, GUCD1, GUF1, GUSB, GUSBP5, GYG2P2, H1-2, H1-4, H2AC11, H2AC12, H2AC17, H2AC20, H2AC4, H2AC6, H2BC11, H2BC12, H2BC13, H2BC17, H2BC21, H2BC5, H2BC6, H2BC8, H3-3B, H3C12, H3C9P,
H3P42, H4C12, H4C16, H4C2, H4C4, H4C8, H6PD, HAAO, HACD2, HAGHL, HAPLN2, HAPSTR1, HAR1B, HARBI1, HAS1, HAS3, HAUS4, HCFC1, HCFC1R1, HCG15, HCG18, HCG27, HCG9, HCP5, HDAC3,
HDAC5, HDAC6, HDAC7, HDAC9, HDDC2, HDGF, HDGFL3, HDHD3, HDLBP, HEATR1, HEATR4, HEATR5A, HECTD1, HECTD2, HECTD3, HELB, HELLS, HELZ, HEMK1, HERC1, HERC6, HERPUD1, HES4, HES6, HESX1,
HEXD, HEXIM1, HEXIM2, HEXIM2-AS2, HEY2, HGS, HGSNAT, HHIPL2, HIBCH, HIC1, HID1, HIF1AN, HIGD1B, HIGD2A, HINT1, HINT2, HIP1, HIP1R, HIPK1, HIPK2, HIPK3, HIRA, HIRIP3, HISLA, HIVEP1,
HIVEP2, HJV, HK1, HKDC1, HLA-DMA, HLA-DOA, HLA-DRA, HLA-G, HLA-Z, HLCS, HLF, HM13, HMBOX1, HMBS, HMCES, HMCN2, HMG20A, HMGA1, HMGB1, HMGB3P22, HMGCR, HMGN1P6, HMGN2, HNF1A, HNF1A-AS1,
HNF4A-AS1, HNMT, HNRNPA0, HNRNPA1, HNRNPA2B1, HNRNPA3, HNRNPAB, HNRNPC, HNRNPDL, HNRNPF, HNRNPK, HNRNPL, HNRNPR, HNRNPU, HNRNPUL1, HOMER3, HOOK3, HOXA13, HOXA2, HOXA3, HOXB-AS1, HOXB-AS3, HOXB1, HOXB3, HOXB4,
HOXB5, HOXB8, HOXC5, HOXD10, HP, HPCAL1, HPD, HPN, HPS1, HPS5, HR, HRAS, HROB, HS1BP3-IT1, HS2ST1, HS3ST2, HS3ST5, HSCB, HSD17B2, HSD17B8, HSF1, HSF4, HSP90AB1, HSP90B1, HSPA1A,
HSPA1B, HSPA5, HSPA5-DT, HSPA9, HSPBP1, HSPD1, HSPE1, HSPE1-MOB4, HTATSF1, HTR1A, HTR5A, HTT-AS, HUNK, HYAL2, HYAL3, HYCC2, HYOU1, HYPK, IAH1, IBTK, ICE2, ID2, IDH1, IDH3A, IDH3B,
IDNK, IDS, IDUA, IER2, IFIH1, IFITM10, IFNGR2, IFT38, IFT46, IFT52, IFT74, IFT74-AS1, IFT80, IFT88, IGF1R, IGF2, IGF2BP1, IGF2BP2, IGF2BP3, IGF2R, IGFBP6, IGFLR1, IGHEP2, IGHMBP2, IGSF6,
IGSF8, IKZF3, IKZF4, IL10RB, IL11RA, IL17RA, IL17RC, IL17RD, IL17RE, IL20RA, IL23A, IL25, IL36RN, IL4I1, IL4R, IL6R, IL6ST-DT, ILF3, ILF3-DT, ILK, IMMP2L, IMPDH1, IMPDH2, INAFM1, INAVA,
ING1, ING3, INHA, INHBA, INHBE, INO80, INO80B, INO80B-WBP1, INO80C, INO80E, INPP4A, INPP5A, INPP5B, INPP5D, INPP5F, INSIG2, INSM2, INTS11, INTS12, INTS14, INTS2, INTS6, INTS6-AS1, INTS7, INTS8,
INTS9, INVS, IP6K2, IPO11, IPO13, IPO4, IPO8, IPO9-AS1, IQCH-AS1, IQGAP1, IQGAP2, IQGAP3, IQUB, IRAG2, IREB2, IRF2BP1, IRF2BP2, IRF3, IRX4, ISG15, ISM1, ISOC2, IST1, ISY1, ISY1-RAB43,
ITCH, ITFG2-AS1, ITGA2B, ITGA5, ITGA7, ITGA9, ITGA9-AS1, ITGAV, ITGB3, ITGB4, ITGB6, ITGB7, ITIH1, ITM2C, ITPA, ITPKA, ITPKB, ITPKC, ITPR1, ITPR1-DT, ITPR3, ITPRID1, ITPRID2, JADE2, JAG1,
JAGN1, JAM2, JARID2, JARID2-AS1, JMJD1C, JOSD2, JPH2, JPH4, JRK, JRKL, JSRP1, JUN, JUNB, JUND, JUP, KALRN, KANSL1, KANSL1-AS1, KANSL3, KAT2B, KAT6A, KAT6B, KAT8, KATNB1, KATNBL1,
KATNIP, KAZALD1, KAZALD1-DT, KBTBD2, KBTBD4, KCNAB2, KCNB1, KCNC1, KCNC2, KCND2, KCNG4, KCNH6, KCNH7-AS1, KCNJ10, KCNJ11, KCNJ15, KCNK15, KCNK2, KCNK7, KCNMB3, KCNQ2, KCNT2, KCNU1, KCNV1, KCTD10,
KCTD15, KCTD19, KCTD2, KCTD21-AS1, KCTD3, KDELR1, KDM1A, KDM2B, KDM3A, KDM3B, KDM4C, KDM5A, KDM5B, KDM5D, KDM6B, KDM8, KDSR, KEAP1, KGD4, KHDC4, KHDRBS1, KHDRBS3, KHNYN, KHSRP, KIAA0040,
KIAA0319, KIAA0319L, KIAA0586, KIAA1217, KIAA1549, KIAA1671, KIF13A, KIF16B, KIF1B, KIF21A, KIF2A, KIF5A, KIF9, KIFC3, KIZ, KLB, KLC1, KLC4, KLF10, KLF11, KLF6, KLF7, KLHDC4, KLHL14, KLHL20,
KLHL21, KLHL22, KLHL24, KLHL26, KLHL41, KLHL9, KLK3, KLK6, KMT2A, KMT2B, KMT2C, KMT2D, KMT5B, KMT5C, KNTC1, KPNA2, KPNA4, KPNA6, KPNB1, KPNB1-DT, KRABD2, KREMEN1, KRR1, KRT18, KRT18P15,
KRT42P, KRT8, KRT80, KRTAP19-6, KSR1, KSR2, KTN1, KYAT3, L3MBTL1, L3MBTL4, LACTB2-AS1, LAD1, LALBA, LAMA2, LAMA5, LAMB2, LAMC1, LAMP1, LAMTOR1, LAMTOR4, LANCL1, LARP1, LARP4, LASP1, LATS1,
LBHD2, LCLAT1, LCOR, LCORL, LDAH, LDHA, LDHD, LEMD1, LENEP, LEO1, LEPR, LEPROT, LEPROTL1, LGALS1, LGALS3BP, LGALSL, LHFPL4, LHX1, LIAT1, LIF, LIF-AS2, LIG3, LIM2, LIMA1, LIMD2,
LIMS1, LIMS2, LIN28B, LIN52, LIN7A, LINC-PINT, LINC00161, LINC00229, LINC00244, LINC00261, LINC00307, LINC00324, LINC00467, LINC00469, LINC00471, LINC00474, LINC00484, LINC00539, LINC00543, LINC00563, LINC00607, LINC00612, LINC00620, LINC00641, LINC00706,
LINC00841, LINC00851, LINC00853, LINC00929, LINC00970, LINC01011, LINC01012, LINC01016, LINC01022, LINC01028, LINC01089, LINC01116, LINC01117, LINC01126, LINC01134, LINC01191, LINC01227, LINC01252, LINC01258, LINC01276, LINC01291, LINC01305, LINC01376, LINC01393, LINC01410,
LINC01435, LINC01460, LINC01465, LINC01495, LINC01547, LINC01558, LINC01569, LINC01625, LINC01686, LINC01775, LINC01780, LINC01800, LINC01833, LINC01852, LINC01864, LINC01932, LINC01970, LINC01985, LINC01990, LINC02043, LINC02067, LINC02076, LINC02166, LINC02167, LINC02168,
LINC02186, LINC02192, LINC02202, LINC02223, LINC02288, LINC02289, LINC02294, LINC02304, LINC02352, LINC02363, LINC02436, LINC02453, LINC02482, LINC02527, LINC02532, LINC02569, LINC02594, LINC02611, LINC02643, LINC02684, LINC02709, LINC02798, LINC02863, LINC02870, LINC02912,
LINC02930, LINC02961, LINC02971, LINC02980, LINC02983, LINC02985, LINC03048, LINC03051, LINC03057, LINC03199, LIPM, LITATS1, LIX1L-AS1, LLPH-DT, LMBR1, LMNA, LMO3, LMO4, LMO7, LNCMB1, LNCPRESS1, LNPK, LNX1, LNX1-AS2, LOC100131041,
LOC100131496, LOC100131939, LOC100287808, LOC100288208, LOC100288637, LOC100421364, LOC100421782, LOC100505782, LOC100505942, LOC100506235, LOC100507053, LOC100507562, LOC101927259, LOC101927572, LOC101927609, LOC101927661, LOC101927687, LOC101927702, LOC101927822, LOC101928053, LOC101928093, LOC101928196, LOC101928525, LOC101928557, LOC101928881,
LOC101929566, LOC105369167, LOC105369728, LOC105370103, LOC105370409, LOC105370460, LOC105370532, LOC105371083, LOC105371430, LOC105371734, LOC105371762, LOC105371789, LOC105371899, LOC105372295, LOC105372430, LOC105372705, LOC105373411, LOC105374308, LOC105374769, LOC105374780, LOC105375743, LOC105377155, LOC105378289, LOC107984643, LOC107984851,
LOC107984948, LOC107985792, LOC107986837, LOC112268198, LOC124900217, LOC124900256, LOC124900275, LOC124900284, LOC124900316, LOC124900431, LOC124900464, LOC124900916, LOC124901355, LOC124901525, LOC124902280, LOC124902723, LOC124903595, LOC124904154, LOC124904631, LOC124904890, LOC124904963, LOC124905068, LOC124905092, LOC124905349, LOC124907880,
LOC124907890, LOC124908064, LOC127814295, LOC158434, LOC284788, LOC400026, LOC646112, LOC729998, LONP1, LONP2, LOX, LOXL3, LOXL4, LPCAT3, LPGAT1-AS1, LPIN3, LPP, LRCH3, LRCH4, LRFN5, LRG1, LRIF1, LRIG1, LRMDA, LRP1,
LRP10, LRP11, LRP12, LRP6, LRPPRC, LRRC1, LRRC23, LRRC25, LRRC27, LRRC37A11P, LRRC37A7P, LRRC4, LRRC41, LRRC47, LRRC4B, LRRC4C, LRRC59, LRRC75A, LRRC8A, LRRFIP2, LRTM2, LSM14B, LSP1, LSR, LTA4H,
LTAP1, LTB4R2, LTBP1, LTBP2, LTBP3, LTBP4, LTN1, LY6G6C, LY6S-AS1, LYNX1, LYPD5, LYPLA2, LYRM1, LYST, LZIC, LZTR1, LZTS2, LZTS3, M1AP, MACF1, MACROD1, MACROD2, MACROH2A1, MAF, MAF1,
MAFB, MAGEB1, MAGED2, MAGEF1, MAGI2, MAGI2-AS2, MAGI2-AS3, MAHAC, MAIP1, MALAT1, MALSU1, MAML3, MAMSTR, MAN1A2, MAN1C1, MAN2B2, MAN2C1, MANBAL, MANF, MAP1LC3A, MAP1LC3B, MAP1S, MAP2K2, MAP2K5, MAP2K5-DT,
MAP3K11, MAP3K13, MAP3K2, MAP3K2-DT, MAP3K4, MAP3K4-AS1, MAP3K7CL, MAP3K8, MAP4K1, MAP4K1-AS1, MAP4K3, MAP4K3-DT, MAP4K4, MAP7D1, MAPK1, MAPK13, MAPK14, MAPK3, MAPK9-DT, MAPKAPK3, MAPRE1, MAPRE2, MARCHF3, MARCHF4, MARCHF5,
MARCHF6, MARCHF6-DT, MARCHF7, MARCHF9, MARCKSL1, MARF1, MARK1, MARK2, MARK4, MARS1, MARVELD3, MASCRNA, MAST1, MAST2, MASTL, MAT2A, MATCAP2, MATR3, MAZ, MBD1, MBD5, MBD6, MBIP, MBLAC1, MBLAC2,
MBNL1, MBOAT7, MBTD1, MCF2L, MCF2L2P1, MCL1, MCM10, MCM7, MCM8-AS1, MCM9, MCRIP1, MCRIP2P2, MCTS1, MDC1, MDFI, MDGA2, MDH1, MDH2, MDM4, MDP1, MEA1, MECOM, MECP2, MED10, MED12,
MED13L, MED15, MED17, MED20, MED22, MED23, MED24, MED6, MED8, MED9, MEF2C, MEF2C-AS1, MEF2C-AS2, MEF2D, MEG3, MEGF11, MEIS1, MEIS2, MEIS3, MEMO1, MEPCE, Metazoa_SRP, METTL1, METTL15, METTL18,
METTL21A, METTL22, METTL2A, METTL2B, METTL4, METTL8, METTL9, MEX3A, MFAP2, MFF, MFN1, MFSD11, MFSD6, MGAT1, MGAT2, MGAT5, MGME1, MGST1, MGST2, MGST3, MIA2, MIA2-AS1, MIB1, MICA, MICAL2,
MICAL3, MICALL2, MICB, MID2, MIDEAS, MIDN, MIER2, MIF, MILIP, MINDY1, MIP, MIR124-1HG, MIR1256, MIR1289-1, MIR1299, MIR1302-3, MIR130AHG, MIR146B, MIR1470, MIR152, MIR153-1, MIR1538, MIR17HG, MIR191, MIR1915,
MIR193B, MIR193BHG, MIR199A2, MIR199B, MIR2113HG, MIR22HG, MIR30B, MIR3120, MIR3128, MIR3143, MIR3153, MIR3154, MIR3176, MIR3178, MIR3182, MIR3187, MIR3188, MIR3189, MIR3190, MIR3193, MIR3198-1, MIR320A, MIR340, MIR3613, MIR3912,
MIR3928, MIR3939, MIR422A, MIR425, MIR4291, MIR4314, MIR4418, MIR4427, MIR4434, MIR4437, MIR4453HG, MIR4466, MIR4481, MIR4492, MIR4518, MIR4530, MIR4540, MIR4638, MIR4646, MIR4727, MIR4733, MIR4733HG, MIR4734, MIR5087, MIR5089,
MIR5188, MIR548AA2, MIR548AS, MIR5588, MIR583, MIR615, MIR616, MIR624, MIR6784, MIR6821, MIR6835, MIR6867, MIR6892, MIR7-3HG, MIR7155, MIR7845, MIR7854, MIR99AHG, MIRLET7I, MIS12, MITD1, MIXL1, MKKS, MKLN1, MKNK2,
MKRN1, MKRN3, MKRN7P, MLEC, MLF2, MLLT6, MLX, MLXIPL, MMACHC, MMADHC, MMD, MME, MMP17, MMP19, MMP24, MMP25, MMP26, MMP9, MMS19, MMS22L, MND1, MNMIP1, MOGAT2, MOGS, MOK,
MON2, MORF4L1, MORF4L2, MORN5, MOSMO, MOV10, MOXD1, MPC2, MPG, MPHOSPH9, MPIG6B, MPLKIP, MPP2, MPPE1P2, MPRIP, MPV17, MPZL1, MRC1, MREG, MRM1, MRM2, MROH8, MRPL1, MRPL14, MRPL16,
MRPL2, MRPL21, MRPL27, MRPL28, MRPL30, MRPL33, MRPL35, MRPL39, MRPL4, MRPL40, MRPL44, MRPL50, MRPL52, MRPL53, MRPL54, MRPL55, MRPS15, MRPS18B, MRPS21, MRPS22, MRPS26, MRPS31P5, MRPS33, MRPS7, MRPS9,
MRTFB, MSANTD4, MSH2, MSH4, MSH5, MSH5-SAPCD1, MSH6, MSI2, MSL1, MSL2, MSMP, MSRB1, MSRB2, MSRB3, MST1, MSTN, MT-ND5, MT-TL2, MT-TP, MT2A, MTA2, MTA3, MTCH1, MTCL1, MTCL2,
MTCO1P17, MTCO2P33, MTCO3P12, MTCYBP33, MTCYBP6, MTDH, MTERF2, MTHFD1L, MTHFD2, MTMR12, MTMR2, MTMR4, MTND1P11, MTND4LP9, MTND5P11, MTND5P20, MTOR, MTRES1, MTREX, MTRFR, MTTP, MTUS1, MUC12, MUC16, MUS81,
MVP, MXD3, MYADM, MYBL1, MYBL2, MYC, MYD88, MYH10, MYH7, MYH7B, MYL11, MYL12A, MYL6, MYL6B, MYL6B-AS1, MYLIP, MYLK, MYMX, MYNN, MYO18A, MYO1B, MYO1B-AS1, MYO1C, MYO1E, MYO3A,
MYO7B, MYOM2, MYPOP, MYRFL, MZF1, MZT2A, N4BP1, N4BP2, N4BP2L2, NAA35, NAA50, NAA60, NAA80, NAB1, NAB2, NABP2, NAE1, NAGK, NALF1, NAMPT, NAMPT-AS1, NANS, NAP1L4P3, NAP1L5, NAPA,
NAPSB, NARS1, NAV1, NBDY, NBEAL1, NBPF1, NBPF3, NBR2, NCAPG2, NCAPH, NCBP2L, NCBP3, NCDN, NCKAP1, NCKAP5L, NCLN, NCOA3, NCOA5, NCOA6, NCOR2, NCSTN, NDE1, NDRG1, NDRG2, NDRG4,
NDST2, NDUFA10, NDUFA11, NDUFA6, NDUFA6-DT, NDUFAF3, NDUFAF5, NDUFAF6, NDUFB10, NDUFB3, NDUFB6, NDUFC1, NDUFS2, NDUFS3, NDUFS7, NDUFV2, NEAT1, NEBL, NECAB2, NECAB3, NECAP2, NECTIN1, NEDD1, NEDD4L, NEDD8,
NEDD8-MDP1, NEFH, NEGR1, NEK10, NEK2, NEK5, NEK8, NELFA, NELFB, NELFCD, NELFE, NEMP1, NENFP3, NEPRO-AS1, NES, NETO2, NEU1, NEU4, NEURL1-AS1, NEURL2, NEURL3, NEXMIF, NF1, NFAT5, NFATC2,
NFATC3, NFATC4, NFE2L1, NFE2L2, NFE2L3, NFIA, NFIB, NFIC, NFKBIL1, NFKBIZ, NFS1, NFXL1, NFYC, NGEF, NGFR, NGRN, NHEJ1, NHERF1, NHLH1, NHLH2, NHLRC2, NHS, NHSL1, NHSL2, NHSL3,
NIBAN1, NIBAN3, NIF3L1, NIN, NIPAL3, NIPAL4, NIPBL, NKAPD1, NKD1, NKIRAS2, NKX2-1, NKX3-1, NLGN2, NLRC5, NLRP10, NME1, NME1-NME2, NME2, NME6, NME7, NME8, NMNAT1, NMT1, NMUR1, NNMT

Factor: PCBP2 (poly(rC) binding protein 2)
